cranial cartilage
Mus musculus, Alliance of Genome Resources curated wild-type expression

Identifier: EMAPA:38078
Parent terms: is a cartilage; part of cranium
Child terms with annotated genes: tectum transversum (1)
Aspect: anatomical structure

Genes expressed here (2):
- Ube2e1 (ubiquitin-conjugating enzyme E2E 1): (TS24, RNA in situ) PMID:22783725
- Wwox (WW domain-containing oxidoreductase): (TS28, immunohistochemistry) PMID:17360458

Further genes annotated to more specific terms (1):
- Kmt2d (lysine (K)-specific methyltransferase 2D)
